Gene list: pd98059
Species: Homo sapiens
Database: Harmonizome dataset Phosphosite Textmining Biological Term Annotations
Set type: biological term
Association: protein-biological term associations by occurrence of biological term in abstracts of publications describing phosphosite on protein
Measurement: association by text-mining

Genes (124):
H2BC3 PRKAA2 GATA4 GTF2I ATF2 EGFR HSF1 CLDN1 ARRB1 ARHGEF2 RRN3 CDX2 MYC INSR MAP2K2 ALOX5 CRYAB SLC4A3 CALD1 AKT1 PARP1 SMAD3 PLD1 MAP2K1 NFATC1
NR4A2 STAT5A ARAF PTK2 PCYT1A EPHB1 RET CDK5 ESR1 RPS6KA5 H2AX GSK3A NFKBIA RPS6KB1 NFATC4 RXRA PDE4D OPRM1 IL6ST STAT5B H3-3A CIITA TP53 MDM2 NOXA1
ETS1 RPS6KA1 MKNK2 RAF1 RNF2 PRDX6 CDK2 AKT2 FOXO3 MAPK8 MAPK3 PKN1 STAT3 NTRK1 PRKCE ATF1 HIF1A MITF CREBBP ACACA AMPH RB1 SH2B1 SORBS3 ETS2
BAD RANBP3 GATA6 IRS1 FOXO1 TH KSR1 GSK3B VRK1 MAP2K4 MAPK1 GIT1 MYL9 BCL2 MAPK14 NOS1 KRT8 PTPN2 CREB1 STAT1 PGAP3 PKN2 CACNA1C GAP43 RPTOR
JUN H3-3B STMN1 RPS6KA3 CTTN NOS3 NEUROD1 GJA1 NDRG2 ELK1 RELA EIF4EBP1 AR PPARG HSPB1 CDH5 PRL PRKCA STAT6 CANX CDK1 ARHGEF7 SRC PGR
